CDK7 (cyclin dependent kinase 7)
Homo sapiens, KEA3, PhosphoSitePlus 2021 library

Content: substrates from PhosphoSitePlus

Substrates (23):
- CDK9 (cyclin dependent kinase 9)
- ESR1 (estrogen receptor 1)
- RARA (retinoic acid receptor alpha)
- CDK11B (cyclin dependent kinase 11B)
- POLR2A (RNA polymerase II subunit A)
- XRN2 (5'-3' exoribonuclease 2)
- CDK1 (cyclin dependent kinase 1)
- CDK6 (cyclin dependent kinase 6)
- NR5A1 (nuclear receptor subfamily 5 group A member 1)
- PCGF6 (polycomb group ring finger 6)
- MCM2 (minichromosome maintenance complex component 2)
- ERCC3 (ERCC excision repair 3, TFIIH core complex helicase subunit)
- RARG (retinoic acid receptor gamma)
- MED1 (mediator complex subunit 1)
- CDK2 (cyclin dependent kinase 2)
- CDK12 (cyclin dependent kinase 12)
- SUPT5H (SPT5 homolog, DSIF elongation factor subunit)
- CDK4 (cyclin dependent kinase 4)
- TP53 (tumor protein p53)
- E2F1 (E2F transcription factor 1)
- POU5F1 (POU class 5 homeobox 1)
- AR (androgen receptor)
- SMAD1 (SMAD family member 1)
